Organism: Homo sapiens
Source: ChEA3 tissue library, ovary
Content: genes co-expressed with the factor in samples of this tissue

Co-expressed genes (300):
PPP4R3A MIOS ZC3H11A TRIP12 TBK1 WAPL PLEKHA8 RAB22A YES1 CAPN7 BTAF1 PRKAR1A GTF2IP4 DNAJC13 PSME4 PIK3R4 ATG2B GABPA SCYL2 RBM27 HECTD1 CLTC AP1G1 TMED8 FAM199X
ZC3H7A MED13 LARP4 CUL3 PDS5A U2SURP MSH3 TM9SF3 CLOCK ZFYVE9 PTBP3 EXOC5 ATP2C1 MAP4K3 CRYBG3 FBXW11 TTC3 FBXO28 CAND1 GNAQ MIER3 ZBTB33 ZNF107 SNX13 MTX3
SF3B1 CNOT1 PAXBP1 FRYL BLTP1 USP7 ZMYND11 PIK3C2A SMARCAD1 CEP295 GTF2I FAM20B ROCK2 KTN1 AFF4 OPA1 AQR SKIC3 FHIP2A ZMYM2 SLK OSBPL8 SCAF8 STRBP DPP8
USP45 IQGAP1 DHX40 XPO4 KIAA0232 ARFGEF1 IDE ZMYM4 TRIP11 FKTN AGFG1 NF1 GOLGB1 SOS2 BIRC6 TRMT1L ZNF92 RIC1 IBTK UBE3A TRAPPC11 ZNF148 TASOR2 EDEM3 NUP58
IPO11 HNRNPLL SETX GOLGA5 KDM3B MED23 INO80 CGGBP1 DZIP3 BTRC MYO9A WDR26 HLTF CCNT1 SUZ12 BNIP2 ARHGAP5 PDCD6IP USP47 STT3B UBR1 TTC21B ZNF182 SLMAP PIK3CA
FAM120B KIAA0753 CAB39 DCLRE1A FRS2 RALGAPA1 ZC3H14 VPS13A HCFC2 RHOT1 STRN FOXN2 TRAPPC8 PRMT9 ZKSCAN8 SNX4 OTUD4 PANK3 ZNF146 ZNF33A ARFGEF2 MSL2 DMXL1 RAVER2 PIKFYVE
RMP64 BLTP3B FAR1 TOP2B SLC49A4 AP3M1 RALGAPB LMBRD2 DNAJC21 KDELR2 SMC5 EEA1 DOP1A CANX PIK3CB MICU2 RAB11FIP2 SUCO NRDC KAT2B ADAM10 ZFP62 ZBTB1 RAB3GAP2 CASD1
PHIP CAPRIN1 ATP11B PBRM1 NAA50 DHX57 ARL5B WDR36 ICE1 ATF6 IPO7 GSK3B WDR35 CHUK TOPBP1 LCORL API5 FBXO38 PPP2R5A ZNF138 NOL8 WASHC5 PPP3CB DNAJB14 ZRANB1
RIMOC1 RLIM RPAP3 RLF IREB2 FBXL4 HOOK1 DICER1 SCRN1 MANEA VAMP7 SLC30A9 MIB1 BTBD1 USP34 AKAP11 AHCTF1 GTF2A1 OR2C3 TNKS2 XRN2 CEP120 NEDD1 ITSN2 LATS1
INTS8 QSER1 SUPT20H AIDA FAM169A PAPOLA ANO6 UBTD2 ZNF292 NAA35 MATCAP2 SOCS4 MAP9 ZNF680 SLAIN2 GSPT1 ZNF644 GRIP1 MSANTD4 KIF2A HSPA4 KIDINS220 ERBIN EML5 RASA2
ALG6 CKAP5 AVL9 LTN1 RP11-111K18.1 NUP153 TMED7 HNRNPR RNGTT CNOT6L WASHC4 ZNF770 HMGN1 DDX6 WDR75 TTBK2 AASDH CARNMT1 NUP205 KIF21A RWDD4 PKN2 RBM12B GXYLT1 GPBP1
MSH2 GNA13 FBXO30 ZNF184 POLR2B ST13 ZZZ3 LCA5 IARS2 VEZT TTC13 XRCC5 ATP11C ZNRF2 ANKRD26 AGTPBP1 AP3B1 KRR1 XPO1 TPP2 ASXL2 FCHO2 ABHD13 CTNND1 SLC25A36

Transcription factor: RBAK (RB associated KRAB zinc finger)
